# cytoplasmic microtubule

Organism: Candida parapsilosis CDC317
Source: Gene Ontology annotations
Aspect: cellular component
Evidence codes: IEA electronic annotation

Any microtubule in the cytoplasm of a cell.

Genes annotated directly (2):
- TUB2 (beta-1 tubulin): located in, IEA
- CPAR2_201100 (uncharacterized protein): located in, IEA

Further genes annotated to more specific terms (1):
KIP2

Identifier: GO:0005881
Parent terms: is a microtubule; part of cytoplasm
Child terms with annotated genes: cytoplasmic microtubule plus-end (2)
